MP:0000750 abnormal muscle regeneration
Mus musculus, Enrichr library MGI Mammalian Phenotype 2017

Set type: genes associated with a phenotype

Genes (26):
Trim72, Ifrd1, Selenon, Col15a1, Cav2, Lama2, Ltn1, Myoz1, Rps6kb1, Myf5, Wnt10b, Barx2, Pax7, Arhgap26, Dmpk, Pfkm, Foxk1, Sox15, Scyl1, Mbnl3, Rnf5, Dusp1, Creb1, Sgcg, Pomgnt1,
Gjd4
